peripheral olfactory organ (part 2 of 2)
Danio rerio, Alliance of Genome Resources curated wild-type expression

Organ that is the specialized structure of the face that contains olfactory neurons. The peripheral olfactory organ is paired.

Identifier: ZFA:0000047
Synonyms: nasal sac
Parent terms: is a anatomical entity; is a cavitated compound organ; part of olfactory system
Child terms with annotated genes: olfactory pit (53); naris (4); olfactory epithelium (209); olfactory rosette (43)
Aspect: zebrafish anatomy

Genes expressed here, continued:
- naalad2: (Pharyngula:Prim-25, RNA in situ); (Pharyngula:Prim-15, RNA in situ)
- soul4: (Pharyngula:Prim-15, RNA in situ) PMID:21440679; (Pharyngula:Prim-25, RNA in situ) PMID:21440679
- tmem184a (transmembrane protein 184a): (Pharyngula:Prim-25, RNA in situ); (Pharyngula:Prim-15, RNA in situ)
- prdm13: (Hatching:Long-pec, RNA in situ) PMID:18231586
- dmxl2: (Pharyngula:Prim-25, RNA in situ); (Pharyngula:High-pec, RNA in situ); 2 more
- klf7b: (Pharyngula:High-pec, RNA in situ); (Pharyngula:Prim-25, RNA in situ); 2 more
- ttll3: (Hatching:Long-pec, RNA in situ) PMID:21262966
- igdcc3: (Pharyngula:Prim-15, RNA in situ); (Pharyngula:Prim-25, RNA in situ)
- dnajb13: (Pharyngula:Prim-25, RNA in situ); (Pharyngula:Prim-15, RNA in situ); 2 more
- dcn: (Hatching:Long-pec, RNA in situ) PMID:19211552
- dnaaf19: (Hatching:Long-pec, immunohistochemistry) PMID:22581229
- nudt9: (Pharyngula:Prim-25, RNA in situ); (Pharyngula:Prim-15, RNA in situ); 2 more
- vwc2: (Hatching:Long-pec, RNA in situ) PMID:28448525; (Pharyngula:Prim-25, RNA in situ) PMID:28448525
- sox21a: (Pharyngula:Prim-15, RNA in situ); (Pharyngula:Prim-25, RNA in situ)
- cldnb: (Hatching:Long-pec, RNA in situ); (Pharyngula:Prim-25, RNA in situ); 2 more
- zgc:92313: (Pharyngula:Prim-25, RNA in situ); (Pharyngula:High-pec, RNA in situ); 2 more
- abcc4: (Pharyngula:Prim-25, RNA in situ); (Pharyngula:Prim-25, RNA in situ) PMID:25173977; 2 more
- nefla: (Hatching:Long-pec, RNA in situ) PMID:30569449; (Hatching:Pec-fin, RNA in situ) PMID:30569449; 1 more
- tsc22d1: (Pharyngula:Prim-25, RNA in situ); (Pharyngula:Prim-15, RNA in situ)
- foxg1a (forkhead box G1a): (Hatching:Long-pec, RNA in situ) PMID:18184563
- paqr5b (progestin and adipoQ receptor family member Vb): (Adult, RNA in situ) PMID:26108469; (Adult, RT-PCR) PMID:26108469
- ppargc1a: (Hatching:Long-pec, RNA in situ); (Pharyngula:High-pec, RNA in situ); 3 more
- im:7153388: (Pharyngula:Prim-25, RNA in situ); (Pharyngula:Prim-15, RNA in situ)
- mir200c: (Hatching:Long-pec, RNA in situ) PMID:18184563
- eef1a1l1: (Larval:Day 5, RNA in situ)
- calm1b: (Pharyngula:Prim-25, RNA in situ); (Pharyngula:Prim-15, RNA in situ)
- gjb3: (Pharyngula:Prim-15, RNA in situ); (Pharyngula:Prim-25, RNA in situ); 2 more
- sqstm1 (sequestosome 1): (Pharyngula:Prim-15, RNA in situ); (Pharyngula:High-pec, RNA in situ); 2 more
- psap: (Pharyngula:Prim-15, RNA in situ); (Pharyngula:Prim-25, RNA in situ)
- tspo: (Larval:Protruding-mouth, RNA in situ) PMID:19723704
- spag6: (Hatching:Long-pec, RNA in situ); (Pharyngula:High-pec, RNA in situ); 2 more
- celsr1a: (Larval:Protruding-mouth, RNA in situ) PMID:35213071; (Pharyngula:Prim-15, RNA in situ) PMID:35213071; 1 more
- gsna: (Pharyngula:Prim-25, RNA in situ); (Pharyngula:High-pec, RNA in situ); 2 more
- rtbdn: (Pharyngula:Prim-25, RNA in situ); (Pharyngula:Prim-15, RNA in situ)
- ankrd45: (Hatching:Long-pec, RNA in situ); (Pharyngula:High-pec, RNA in situ)
- map1aa: (Pharyngula:Prim-15, RNA in situ); (Pharyngula:Prim-25, RNA in situ)
- pgd: (Pharyngula:Prim-25, RNA in situ); (Pharyngula:Prim-15, RNA in situ)
- rfx2: (Larval:Protruding-mouth, RNA in situ) PMID:23698347; (Pharyngula:High-pec, RNA in situ); 1 more
- ak7b: (Pharyngula:High-pec, RNA in situ); (Pharyngula:Prim-25, RNA in situ); 2 more
- s100z: (Larval:Day 5, RNA in situ) PMID:18275604; (Pharyngula:High-pec, RNA in situ); 3 more
- fuca1.1: (Larval:Day 5, RNA in situ); (Hatching:Long-pec, RNA in situ); 1 more
- cyp3c1: (Hatching:Long-pec, RNA in situ); (Pharyngula:Prim-15, RNA in situ); 2 more
- si:ch211-170d8.2: (Hatching:Long-pec, RNA in situ); (Pharyngula:High-pec, RNA in situ)
- zgc:109913: (Pharyngula:Prim-25, RNA in situ); (Pharyngula:Prim-15, RNA in situ); 2 more
- rtn1a: (Pharyngula:Prim-25, RNA in situ); (Larval:Day 5, RNA in situ); 3 more
- col4a2: (Pharyngula:Prim-25, RT-PCR) PMID:37002899
- txnb: (Pharyngula:Prim-15, RNA in situ); (Pharyngula:Prim-25, RNA in situ)
- mpp2b: (Pharyngula:Prim-25, RNA in situ); (Hatching:Long-pec, RNA in situ); 2 more
- acsl1b: (Pharyngula:Prim-25, RNA in situ); (Pharyngula:High-pec, RNA in situ); 2 more
- gpr22a: (Pharyngula:Prim-15, RNA in situ); (Pharyngula:Prim-25, RNA in situ)
- foxj1b: (Larval:Day 4, RNA in situ) PMID:34610312
- gng3: (Pharyngula:Prim-25, RNA in situ); (Pharyngula:Prim-15, RNA in situ)
- rtca: (Pharyngula:Prim-15, RNA in situ); (Pharyngula:Prim-25, RNA in situ)
- atp6v1c1b: (Pharyngula:Prim-15, RNA in situ); (Pharyngula:Prim-25, RNA in situ)
- col4a1: (Pharyngula:Prim-25, RT-PCR) PMID:37002899
- si:ch211-153b23.5: (Pharyngula:High-pec, RNA in situ); (Pharyngula:Prim-25, RNA in situ); 2 more
- foxj1a: (Hatching:Long-pec, RNA in situ) PMID:20937855; (Larval:Day 4, RNA in situ) PMID:34610312
- sb:cb492: (Pharyngula:High-pec, RNA in situ); (Hatching:Long-pec, RNA in situ); 2 more
- aplp2: (Pharyngula:Prim-25, RNA in situ) PMID:22275008
- ildr1b: (Larval:Day 6, RNA in situ) PMID:21255762; (Hatching:Long-pec, RNA in situ) PMID:21255762
- ppp1r14ba: (Pharyngula:Prim-15, RNA in situ); (Pharyngula:Prim-25, RNA in situ); 2 more
- pacsin3: (Pharyngula:Prim-15, RNA in situ); (Pharyngula:Prim-25, RNA in situ); 2 more
- evla (Enah/Vasp-like a): (Pharyngula:Prim-15, RNA in situ); (Pharyngula:Prim-25, RNA in situ)
- itgb6: (Pharyngula:Prim-25, RNA in situ); (Pharyngula:High-pec, RNA in situ); 2 more
- nxnl2: (Hatching:Long-pec, RNA in situ); (Pharyngula:Prim-15, RNA in situ); 2 more
- iqgap3: (Hatching:Long-pec, RNA in situ) PMID:26286209; (Larval:Day 5, RNA in situ) PMID:26286209
- arhgef2a: (Pharyngula:Prim-15, RNA in situ); (Pharyngula:Prim-25, RNA in situ)
- chmp5b (charged multivesicular body protein 5b): (Pharyngula:Prim-15, RNA in situ); (Hatching:Long-pec, RNA in situ); 2 more
- vwa5a: (Hatching:Long-pec, RNA in situ); (Pharyngula:High-pec, RNA in situ); 2 more
- idh1: (Pharyngula:Prim-15, RNA in situ); (Pharyngula:High-pec, RNA in situ); 2 more
- atp6v1b2a: (Pharyngula:Prim-15, RNA in situ); (Pharyngula:High-pec, RNA in situ); 2 more
- mid1ip1b: (Pharyngula:High-pec, RNA in situ); (Pharyngula:Prim-25, RNA in situ); 2 more
- ldhba: (Pharyngula:Prim-25, RNA in situ); (Pharyngula:Prim-15, RNA in situ)
- apoeb: (Larval:Day 5, RNA in situ) PMID:25633982; (Larval:Day 4, RNA in situ) PMID:25633982; 2 more
- echdc2: (Larval:Day 5, RNA in situ); (Pharyngula:Prim-15, RNA in situ); 3 more
- sb:cb122: (Pharyngula:Prim-15, RNA in situ); (Pharyngula:Prim-25, RNA in situ)
- tcea2: (Hatching:Long-pec, RNA in situ); (Pharyngula:Prim-25, RNA in situ); 2 more
- fgf24: (Hatching:Long-pec, RNA in situ) PMID:19562753
- kcnma1a: (Larval:Protruding-mouth, RNA in situ) PMID:33728688
- appl2: (Hatching:Long-pec, RNA in situ) PMID:18455989
- serinc2: (Pharyngula:High-pec, RNA in situ); (Pharyngula:Prim-15, RNA in situ); 2 more
- cki: (Hatching:Long-pec, RNA in situ); (Pharyngula:Prim-15, RNA in situ); 2 more
- cib1: (Pharyngula:High-pec, RNA in situ); (Hatching:Long-pec, RNA in situ)
- scn1laa: (Pharyngula:Prim-25, RNA in situ); (Pharyngula:Prim-15, RNA in situ)
- emx2: (Hatching:Long-pec, RNA in situ); (Pharyngula:Prim-25, RNA in situ); 2 more
- sh3gl1a: (Pharyngula:Prim-15, RNA in situ); (Pharyngula:Prim-25, RNA in situ)
- myo5b: (Pharyngula:Prim-15, RNA in situ); (Hatching:Long-pec, RNA in situ); 2 more
- fam221a: (Pharyngula:High-pec, RNA in situ); (Hatching:Long-pec, RNA in situ)
- ripk4: (Hatching:Long-pec, RNA in situ); (Pharyngula:Prim-15, RNA in situ); 2 more
- zmynd10: (Pharyngula:Prim-25, RNA in situ); (Pharyngula:Prim-15, RNA in situ)
- gng8: (Pharyngula:High-pec, RNA in situ); (Pharyngula:Prim-15, RNA in situ); 2 more
- vgll4l: (Pharyngula:High-pec, RNA in situ); (Hatching:Long-pec, RNA in situ) PMID:23559552; 5 more
- gbgt1l4: (Pharyngula:High-pec, RNA in situ); (Pharyngula:Prim-25, RNA in situ); 2 more
- col18a1a: (Pharyngula:Prim-15, RNA in situ); (Pharyngula:Prim-25, RNA in situ)
- pkp1b: (Pharyngula:High-pec, RNA in situ); (Hatching:Long-pec, RNA in situ); 2 more
- ndrg3b: (Pharyngula:Prim-25, RNA in situ); (Pharyngula:Prim-15, RNA in situ); 2 more
- capslb: (Hatching:Long-pec, RNA in situ); (Pharyngula:Prim-15, RNA in situ); 2 more
- telo2: (Hatching:Long-pec, RNA in situ) PMID:33436952
- ndel1a: (Pharyngula:Prim-25, RNA in situ); (Pharyngula:Prim-15, RNA in situ); 2 more
- pkma: (Pharyngula:Prim-25, RNA in situ); (Pharyngula:Prim-15, RNA in situ)
- tjp1b: (Larval:Day 4, RNA in situ) PMID:17632043
- anxa13l: (Hatching:Long-pec, RNA in situ); (Pharyngula:High-pec, RNA in situ); 1 more
- hdac4 (histone deacetylase 4): (Pharyngula:High-pec, RNA in situ); (Hatching:Long-pec, RNA in situ)
- abca5: (Pharyngula:High-pec, RNA in situ); (Hatching:Long-pec, RNA in situ); 2 more
- atp1b2a: (Pharyngula:Prim-25, RNA in situ); (Pharyngula:Prim-15, RNA in situ)
- kcnt1b: (Larval:Protruding-mouth, RNA in situ) PMID:33728688; (Hatching:Long-pec, RNA in situ) PMID:33728688
- cep290: (Larval:Protruding-mouth, immunohistochemistry) PMID:34155518; (Hatching:Long-pec, immunohistochemistry) PMID:34155518
- arfip2b: (Pharyngula:Prim-15, RNA in situ); (Hatching:Long-pec, RNA in situ); 2 more
- mns1: (Pharyngula:Prim-25, RNA in situ); (Pharyngula:Prim-15, RNA in situ); 2 more
- jag1a: (Hatching:Long-pec, RNA in situ) PMID:36729644; (Pharyngula:Prim-15, RNA in situ) PMID:36729644
- far1: (Pharyngula:High-pec, RNA in situ); (Pharyngula:Prim-25, RNA in situ); 2 more
- stxbp2: (Pharyngula:Prim-15, RNA in situ); (Pharyngula:Prim-25, RNA in situ); 2 more
- abca12: (Pharyngula:Prim-25, RNA in situ); (Hatching:Long-pec, RNA in situ); 2 more
- atf5a: (Hatching:Long-pec, RNA in situ) PMID:32663618; (Larval:Protruding-mouth, RNA in situ) PMID:32663618; 1 more
- dnaaf1: (Larval:Protruding-mouth, RNA in situ) PMID:18385425
- tbr1a: (Hatching:Long-pec, RNA in situ); (Pharyngula:Prim-15, RNA in situ); 2 more
- quob: (Pharyngula:Prim-25, RNA in situ); (Pharyngula:Prim-15, RNA in situ)
- mmp25b: (Hatching:Long-pec, RNA in situ) PMID:25074687; (Pharyngula:Prim-25, RNA in situ) PMID:25074687
- atp1b1b: (Pharyngula:Prim-25, RNA in situ); (Pharyngula:Prim-15, RNA in situ)
- nptnb: (Pharyngula:High-pec, RNA in situ); (Pharyngula:Prim-15, RNA in situ); 2 more
- kif5ab: (Hatching:Long-pec, RNA in situ) PMID:23684767; (Larval:Day 4, RNA in situ) PMID:23684767
- capsla: (Pharyngula:Prim-15, RNA in situ); (Pharyngula:High-pec, RNA in situ); 3 more
- morn3: (Hatching:Long-pec, RNA in situ); (Pharyngula:High-pec, RNA in situ); 1 more
- kcnip1b: (Hatching:Long-pec, RNA in situ); (Pharyngula:Prim-15, RNA in situ); 2 more
- uchl1: (Pharyngula:Prim-25, RNA in situ); (Pharyngula:High-pec, RNA in situ); 2 more
- rab11ba: (Larval:Day 4, RNA in situ) PMID:31884948; (Larval:Protruding-mouth, RNA in situ) PMID:31884948
- sncb: (Pharyngula:High-pec, RNA in situ); (Pharyngula:Prim-25, RNA in situ); 2 more
- pdcd6ip: (Pharyngula:High-pec, RNA in situ); (Pharyngula:Prim-25, RNA in situ); 2 more
- lmo3: (Pharyngula:Prim-25, RNA in situ); (Pharyngula:High-pec, RNA in situ); 2 more
- gpx1b: (Pharyngula:Prim-15, RNA in situ); (Pharyngula:Prim-25, RNA in situ); 1 more
- ctsf: (Hatching:Long-pec, RNA in situ); (Pharyngula:Prim-15, RNA in situ); 2 more
- cetn4: (Pharyngula:Prim-25, RNA in situ); (Hatching:Long-pec, RNA in situ); 2 more
- ezrb: (Larval:Protruding-mouth, RNA in situ) PMID:27401686; (Pharyngula:Prim-25, RNA in situ); 3 more
- sb:cb258: (Pharyngula:High-pec, RNA in situ); (Pharyngula:Prim-15, RNA in situ); 2 more
- lgmn: (Pharyngula:Prim-25, RNA in situ); (Pharyngula:Prim-15, RNA in situ)
- capns1b: (Pharyngula:High-pec, RNA in situ); (Hatching:Long-pec, RNA in situ)
- elovl7a: (Hatching:Long-pec, RNA in situ); (Pharyngula:High-pec, RNA in situ)
- wdr1: (Pharyngula:Prim-25, RNA in situ); (Pharyngula:Prim-15, RNA in situ)
- clstn1: (Pharyngula:Prim-15, RNA in situ); (Pharyngula:Prim-25, RNA in situ)
- dazap2: (Hatching:Long-pec, RNA in situ); (Pharyngula:High-pec, RNA in situ); 2 more
- selenow2b: (Pharyngula:Prim-15, RNA in situ); (Hatching:Long-pec, RNA in situ); 2 more
- cdc42ep3: (Pharyngula:High-pec, RNA in situ); (Pharyngula:Prim-15, RNA in situ); 2 more
- pde10a: (Pharyngula:High-pec, RNA in situ); (Hatching:Long-pec, RNA in situ)
- ackr3b: (Pharyngula:Prim-15, RNA in situ); (Pharyngula:Prim-25, RNA in situ)
- ovol1a: (Pharyngula:Prim-15, RNA in situ); (Pharyngula:Prim-25, RNA in situ)
- cdh1: (Hatching:Long-pec, RNA in situ); (Pharyngula:Prim-25, RNA in situ); 2 more
- tdrd7b (tudor domain containing 7 b): (Pharyngula:High-pec, RNA in situ); (Hatching:Long-pec, RNA in situ)
- gpr158a: (Pharyngula:Prim-15, RNA in situ); (Pharyngula:Prim-25, RNA in situ)
- evpla: (Pharyngula:Prim-25, RNA in situ); (Pharyngula:Prim-15, RNA in situ)
- mllt3: (Hatching:Long-pec, RNA in situ); (Pharyngula:Prim-25, RNA in situ); 2 more
- im:6911434: (Hatching:Long-pec, RNA in situ); (Pharyngula:Prim-25, RNA in situ); 2 more
- im:7136398: (Pharyngula:Prim-15, RNA in situ); (Pharyngula:Prim-25, RNA in situ); 2 more
- rhbdl2: (Pharyngula:Prim-15, RNA in situ); (Pharyngula:Prim-25, RNA in situ)
- sgsm3: (Pharyngula:Prim-25, RNA in situ); (Pharyngula:Prim-15, RNA in situ)
- ribc2 (RIB43A domain with coiled-coils 2): (Pharyngula:Prim-25, RNA in situ); (Pharyngula:Prim-15, RNA in situ)
- tspan2a: (Pharyngula:Prim-15, RNA in situ); (Hatching:Long-pec, RNA in situ); 2 more
- syt11a: (Pharyngula:High-pec, RNA in situ); (Pharyngula:Prim-25, RNA in situ); 3 more
- prdm16 (PR domain containing 16): (Larval:Protruding-mouth, RNA in situ) PMID:18231586
- marcksl1a: (Hatching:Long-pec, RNA in situ); (Pharyngula:High-pec, RNA in situ)
- anxa5b: (Pharyngula:Prim-15, RNA in situ); (Hatching:Long-pec, RNA in situ); 2 more
- irf2bp2a: (Hatching:Long-pec, RNA in situ); (Pharyngula:High-pec, RNA in situ)
- bmp4: (Pharyngula:Prim-15, RNA in situ); (Pharyngula:Prim-25, RNA in situ)
- mpzl2b: (Pharyngula:High-pec, RNA in situ); (Hatching:Long-pec, RNA in situ)
- nfe2l2a (nfe2 like bZIP transcription factor 2a): (Larval:Day 5, RNA in situ) PMID:22046393
- ppp1r15b: (Pharyngula:Prim-15, RNA in situ); (Hatching:Long-pec, RNA in situ); 2 more
- si:dkey-222f8.3 (si:dkey-222f8.3): (Pharyngula:Prim-15, RNA in situ); (Pharyngula:Prim-25, RNA in situ)
- lmo4b: (Pharyngula:Prim-15, RNA in situ); (Pharyngula:Prim-25, RNA in situ)
- jupa: (Pharyngula:Prim-15, RNA in situ); (Pharyngula:High-pec, RNA in situ); 2 more
- epcam: (Pharyngula:High-pec, RNA in situ); (Pharyngula:Prim-15, RNA in situ); 2 more
- tjp1a: (Larval:Day 4, RNA in situ) PMID:17632043
- selenow1: (Pharyngula:Prim-25, RNA in situ); (Pharyngula:Prim-15, RNA in situ); 2 more
- kcnj15: (Hatching:Long-pec, RNA in situ) PMID:34558132
- ap1s3b: (Pharyngula:Prim-15, RNA in situ); (Pharyngula:Prim-25, RNA in situ)
- soul2: (Pharyngula:Prim-25, RNA in situ) PMID:21440679; (Pharyngula:Prim-25, RNA in situ); 3 more
- or42c5: (Hatching:Long-pec, RNA in situ); (Pharyngula:Prim-15, RNA in situ); 2 more
- spry1: (Larval:Day 5, RNA in situ) PMID:18729221
- ncs1b: (Hatching:Long-pec, RNA in situ) PMID:15898063; (Pharyngula:Prim-25, RNA in situ) PMID:15898063
- meis1a: (Pharyngula:High-pec, RNA in situ); (Hatching:Long-pec, RNA in situ); 2 more
- tshz3b (teashirt zinc finger homeobox 3b): (Pharyngula:Prim-25, RNA in situ) PMID:20108322
- rtn4rl1b: (Pharyngula:Prim-15, RNA in situ); (Pharyngula:Prim-25, RNA in situ)
- dsc2l: (Pharyngula:High-pec, RNA in situ); (Hatching:Long-pec, RNA in situ)
- notch1a: (Hatching:Long-pec, RNA in situ) PMID:36729644
- lhx2a: (Pharyngula:Prim-25, RNA in situ) PMID:19369545
- cyria: (Hatching:Long-pec, RNA in situ); (Pharyngula:Prim-15, RNA in situ); 2 more
- neurod1: (Pharyngula:Prim-25, RNA in situ) PMID:9733104; (Pharyngula:Prim-25, RNA in situ) PMID:29409755
- cgnb: (Pharyngula:Prim-25, RNA in situ); (Pharyngula:Prim-15, RNA in situ)
- neflb: (Larval:Protruding-mouth, RNA in situ) PMID:30569449; (Hatching:Pec-fin, RNA in situ) PMID:30569449; 1 more
- gadd45ba: (Pharyngula:Prim-25, RNA in situ); (Pharyngula:Prim-15, RNA in situ)
- cox4i2: (Pharyngula:Prim-15, RNA in situ); (Pharyngula:Prim-25, RNA in situ)
- mir200a (microRNA 200a): (Larval:Protruding-mouth, RNA in situ) PMID:15919954; (Hatching:Long-pec, RNA in situ) PMID:18184563
- sb:cb878: (Hatching:Long-pec, RNA in situ); (Pharyngula:Prim-15, RNA in situ); 2 more
- dapl1b.1: (Pharyngula:Prim-15, RNA in situ); (Pharyngula:Prim-25, RNA in situ); 2 more
- tekt2: (Larval:Day 5, RNA in situ); (Pharyngula:High-pec, RNA in situ); 1 more
- map6a: (Pharyngula:Prim-15, RNA in situ); (Pharyngula:High-pec, RNA in situ); 2 more
- atp1b1a: (Pharyngula:Prim-15, RNA in situ); (Pharyngula:Prim-25, RNA in situ)
- cntn1a (contactin 1a): (Pharyngula:Prim-15, RNA in situ); (Pharyngula:Prim-25, RNA in situ)
- sb:cb338: (Pharyngula:Prim-25, RNA in situ); (Hatching:Long-pec, RNA in situ); 2 more
- nptna (neuroplastin a): (Pharyngula:Prim-25, RNA in situ); (Pharyngula:Prim-15, RNA in situ)
- crb2b: (Pharyngula:Prim-15, RNA in situ) PMID:17092952
- myb (MYB proto-oncogene, transcription factor): (Larval:Protruding-mouth, RNA in situ) PMID:23698347; (Hatching:Long-pec, RNA in situ) PMID:23698347
- efhc1: (Hatching:Long-pec, RNA in situ); (Pharyngula:High-pec, RNA in situ)
- flrt1a: (Hatching:Long-pec, RNA in situ); (Pharyngula:High-pec, RNA in situ)
- agbl4: (Hatching:Long-pec, RNA in situ) PMID:24743595
- fut9b.1: (Hatching:Long-pec, RNA in situ); (Pharyngula:Prim-15, RNA in situ); 2 more
- malb: (Pharyngula:Prim-15, RNA in situ); (Hatching:Long-pec, RNA in situ); 2 more
- spock3: (Pharyngula:Prim-15, RNA in situ); (Pharyngula:Prim-25, RNA in situ)
- atp6v1aa: (Pharyngula:Prim-25, RNA in situ); (Pharyngula:Prim-15, RNA in situ)
- dnaaf4: (Hatching:Long-pec, RNA in situ) PMID:23650548
- slc44a2: (Pharyngula:Prim-25, RNA in situ); (Pharyngula:Prim-15, RNA in situ)
- robo3: (Pharyngula:Prim-15, RNA in situ); (Pharyngula:Prim-25, RNA in situ); 2 more
- pvrl2l: (Pharyngula:Prim-15, RNA in situ); (Pharyngula:Prim-25, RNA in situ)
- hrasa: (Pharyngula:Prim-15, RNA in situ); (Pharyngula:Prim-25, RNA in situ)
- fthl27: (Hatching:Long-pec, RNA in situ); (Pharyngula:Prim-25, RNA in situ); 2 more
- mlf1: (Pharyngula:High-pec, RNA in situ); (Pharyngula:Prim-15, RNA in situ); 2 more
- lrrc23: (Pharyngula:Prim-25, RNA in situ); (Pharyngula:High-pec, RNA in situ); 3 more
- ncam1a: (Pharyngula:Prim-25, immunohistochemistry) PMID:21890892
- paqr5a: (Pharyngula:Prim-15, RNA in situ); (Pharyngula:High-pec, RNA in situ); 2 more
- elovl1b: (Pharyngula:High-pec, RNA in situ); (Pharyngula:Prim-25, RNA in situ); 2 more
- il6: (Larval:Protruding-mouth, RNA in situ) PMID:22107841
- ivns1abpa: (Pharyngula:Prim-15, RNA in situ); (Hatching:Long-pec, RNA in situ); 2 more
- acy1: (Pharyngula:High-pec, RNA in situ); (Hatching:Long-pec, RNA in situ); 2 more
- pcnt: (Pharyngula:High-pec, RNA in situ); (Hatching:Long-pec, RNA in situ)
- col4a5: (Pharyngula:Prim-25, RT-PCR) PMID:37002899
- mef2aa: (Pharyngula:Prim-25, RNA in situ); (Pharyngula:Prim-15, RNA in situ); 2 more
- arhgef7b: (Pharyngula:Prim-15, RNA in situ); (Hatching:Long-pec, RNA in situ); 2 more
- col4a6: (Pharyngula:Prim-25, RT-PCR) PMID:37002899
- fosab: (Pharyngula:High-pec, RNA in situ); (Pharyngula:Prim-25, RNA in situ); 4 more
- ar: (Larval:Day 5, RNA in situ) PMID:18816841; (Hatching:Long-pec, RNA in situ) PMID:18816841; 1 more
- opcml: (Pharyngula:High-pec, RNA in situ); (Pharyngula:Prim-25, RNA in situ); 2 more
- wu:fb18f06: (Larval:Day 5, RNA in situ)
- ypel1: (Hatching:Long-pec, RNA in situ); (Pharyngula:High-pec, RNA in situ)
- tbr1b: (Larval:Day 4, RNA in situ) PMID:11118891
- pank1b: (Pharyngula:High-pec, RNA in situ); (Pharyngula:Prim-15, RNA in situ); 2 more
- cldn8.1: (Pharyngula:Prim-25, RNA in situ); (Hatching:Long-pec, RNA in situ); 2 more
- ift70: (Hatching:Long-pec, RNA in situ) PMID:17761526
- aldoaa: (Pharyngula:High-pec, RNA in situ); (Hatching:Long-pec, RNA in situ)
- adgrg6: (Pharyngula:Prim-25, RNA in situ); (Pharyngula:Prim-15, RNA in situ); 1 more
- nlgn3b: (Hatching:Long-pec, RNA in situ) PMID:20063411
- tspan34b: (Pharyngula:High-pec, RNA in situ); (Hatching:Long-pec, RNA in situ)
- mapk1 (mitogen-activated protein kinase 1): (Hatching:Long-pec, RNA in situ) PMID:16774848
- casp3a (caspase 3, apoptosis-related cysteine peptidase a): (Pharyngula:High-pec, RNA in situ); (Pharyngula:Prim-25, RNA in situ); 2 more
- alcamb (activated leukocyte cell adhesion molecule b): (Pharyngula:Prim-25, RNA in situ); (Larval:Protruding-mouth, RNA in situ); 2 more
- dnah9: (Hatching:Long-pec, RNA in situ); (Pharyngula:Prim-15, RNA in situ); 2 more
- calb2a: (Larval:Protruding-mouth, RNA in situ); (Pharyngula:Prim-25, RNA in situ); 4 more
- llgl2: (Hatching:Long-pec, RNA in situ); (Pharyngula:Prim-25, RNA in situ); 2 more
- tjp2b: (Larval:Day 4, RNA in situ) PMID:17632043
- dre-mir-182: (Pharyngula:Prim-15, RNA in situ) PMID:26458334
- prdx5: (Hatching:Long-pec, RNA in situ); (Pharyngula:High-pec, RNA in situ)
- tubb4ba: (Pharyngula:Prim-15, RNA in situ); (Larval:Day 5, RNA in situ); 3 more
- zfp36l1a: (Pharyngula:High-pec, RNA in situ); (Hatching:Long-pec, RNA in situ)
- sox11a: (Pharyngula:Prim-15, RNA in situ); (Pharyngula:Prim-25, RNA in situ)
- slc12a7b: (Pharyngula:Prim-15, RNA in situ); (Pharyngula:Prim-25, RNA in situ)
- rnf114: (Pharyngula:Prim-25, RNA in situ); (Pharyngula:Prim-15, RNA in situ)
- capns1a: (Pharyngula:Prim-15, RNA in situ); (Pharyngula:Prim-25, RNA in situ); 2 more
- slc3a2b: (Pharyngula:Prim-15, RNA in situ); (Pharyngula:Prim-25, RNA in situ)
- col4a4: (Pharyngula:Prim-25, RT-PCR) PMID:37002899
- nfatc1: (Larval:Protruding-mouth, RNA in situ) PMID:22119054; (Pharyngula:Prim-15, RNA in situ) PMID:22119054
- syt4: (Pharyngula:Prim-25, RNA in situ); (Pharyngula:Prim-15, RNA in situ)

Further genes annotated to more specific terms (233):
adam19b, adorb1a, agr1, agr2, agtpbp1, anos1b, aplp1, appa, appb, arl13a, ascl1a, asic2, atf5b, atp11c, bap1, barx2, bhlhe22, brpf1, cabin1, cadm2a, cadm2b, cadm3, casr, catip, chrna2a,
cnga2a, cnga2b, cnga3a, cntn4, cntn5, cobl, col12a1a, cspp1a, cyp3c2, cyp3c3, cyp3c4, dla, dlg1a, dlg2, dlg4b, dnaaf11, dnaaf5, dnaaf9, dnah5, dnah5l, dnmt3aa, dre-mir-139, dre-mir-96, elavl3, elf3,
eya1, f11r.2, flot1a, flot2a, foxo1b, gabra2a, glulc, gna11a, gna11b, gna12a, gna13a, gna13b, gna14, gna15.1, gna15.2, gna15.3, gnai1, gnai2a, gnai2b, gnai3, gnaia, gnal, gnal2, gnaq, gnas,
gnav1, gnaz, grhl1, gucy1b2, gucy2f, hs3st1l2, hs3st3b1a, hs3st4, icn, icn2, ift46, irf6, kcnj16a, kcnj2a, kcnn1b, linc-csnk1a1, lmln, loxhd1b, mcoln1b, mef2ca, meis1b, meis2a, meis2b, mex3a, mt2,
ncam1b, nell2a, nell2b, neurog1, nolc1, npy, nsmfb, odad3, olfcd2, olfcd3, olfcg1, olfcj1, olfcn1, olfcq1, olfct1, olfcu1, ompa, or109-6, or137-9, or30bt1, or30bt2, or30bt3, or30bt4, or30bu1, or30bu2,
or30bv1, or30bx1, or30by3, or40a1, or41a3, or42c1, or42c2, or42c3, or42c4, or42d1, or42e1, or42e3, or55c1, or55d1, or55e1, or60a1, or61c2, or62a2, or62b3, or62c2, or62c3, or62c4, or62c5, or64b1, or64b2,
or64c1, or6at1, or70a12, or70a4, or70b1, or71al2, or71at1, or80a13, or80a6, or90b2, or90d3, or90j1, or91a3, or92a1, or92a2, or93a1, or93a10p, or93a2, or93a6, or93a7, ora1, ora2, ora3.1, ora4, ora5,
ora6, otx2b, oxr1b, pcna, perp, piezo1, piezo2b, pkd2, pou3f3a, ppp3ca, ppp3cb, prom1a, rer1, rltgr, robo2, rp2, rsph9, runx1, s100a1, s100a10a, s100a11, s100b, s100s, s100t, saxo2,
scml4, scn1ba, scn1bb, sema4c, septin15, shox, six4b, sox2, sox9b, syn1, syn3, taar10, taar12f, taar13c, taar14d, taar15, taar19l, taar1b, taar20t, tac1, tac3a, tfe3b, thoc1, tnks1bp1, trpc2a,
trpc2b, trpv4, tshz2, ttpa, unc119a1, unc119b, unc119c, vmn2r1
